BARIUM SULFATE
Homo sapiens, DSigDB

Evidence: text mining of abstracts

Genes named with it (2):
- HTR4 (5-hydroxytryptamine receptor 4): PMID 22615592, 24312836, 24250551, 22615679, 24312782, 24570834
- CYREN (cell cycle regulator of NHEJ): PMID 23384875, 24406959, 24506100, 22555829, 24261353, 24470419
